Organism: Homo sapiens
Source: Enrichr library Virus-Host PPI P-HIPSTer 2020
Set type: human proteins that interact, or are predicted to interact, with a virus or viral protein
Resource: http://phipster.org/

Genes (51):
ACBD7 ACTN1 ACTN4 ALB APP ATM ATP5F1B BAG3 BRCA1 CD8A CDK2 CTNNB1 CUL1 CUL3 EGFR ELAVL1 ESR1 EZR GRB2 H2AC1 H2AC11 H2AC12 H2AC14 H2AC18 H2AC20
H2AC25 H2AC4 H2AC6 H2AC7 H2AJ H2AX HBM HSPA4 ING2 MSN NPM1 PLS3 POU2F1 PSMD1 RAD23B SKP1 SMARCA5 SQSTM1 STAT3 SUMO2 TP53 TRIB3 UBC VCP YWHAQ
YWHAZ

Gene list: Enterovirus C109 3D
